# L-82

Organism: Homo sapiens
Source: Enrichr library DepMap WG CRISPR Screens Broad CellLines 2019
Set type: genes whose CRISPR knockout reduces the fitness of a cancer cell line
Resource: https://depmap.org/

Genes (339):
SLC4A5, IER3IP1, NCKAP1L, GTF2I, CAD, ZFP36L1, FANCM, TUSC2, PFDN4, KHDRBS1, SLC25A17, MED23, TMUB2, SNX32, PRAMEF5, CPAMD8, IRF4, WDR83, CLTB, USP38, KLHL40, ARMC6, ATP1B3, ZNF100, CRIPT,
SYT7, TAF12, EED, TSC2, SLC4A7, PPT2, UBIAD1, CAPS, HDAC4, TADA1, RNASEH2A, UMPS, MMP17, H4C12, CCND3, FTH1, DERL2, HAPLN4, DERL1, RBX1, CTXN1, XKR7, MKNK2, RMI2, RFX1,
ARID2, MTG1, VPS52, RAB18, DNAJC5, MRPL46, BRAF, ABHD17A, USH1G, EIF5AL1, ADAMTS10, SLC16A8, WDR83OS, FPGS, HSD17B4, FBXL14, KIF22, VPS16, IQCN, PGPEP1, DCPS, LIN52, MDH2, HLA-DRA, CHTOP,
MBNL1, KHSRP, CLEC9A, MRM2, NDUFA10, DACT3, NGRN, LDLR, JUNB, OR7G3, LTB4R2, NME5, EP300, ATXN7L3, BBS1, ITIH4, AMD1, SMIM7, PIGS, BRAT1, HSPA1A, DPM3, BATF3, DDA1, STX10,
LCMT1, RHOA, ME2, CDC42SE1, ANKRD52, ADAMTSL5, FOXK1, KRTAP10-1, AFF3, OGFOD1, CDK10, SMG8, MIDN, PAICS, KXD1, CEP68, DARS2, H3C1, COA5, COX10, SLC1A5, POLR1G, TRNAU1AP, ATP13A2, TSSK4,
IDH3A, ZNF536, RTN2, BPTF, PSMF1, HNRNPCL1, NDUFC2, ZNF24, BLM, SURF1, SERF2, TNXB, PTPRU, CWF19L1, KAT7, DPM1, UBE4B, CD209, DPPA5, TTYH2, PTPN1, CHKA, FOXO3, TECR, PIGV,
MICB, UROS, FIS1, FLOT1, RRAGA, GPR137C, POLQ, SOX10, SLC5A5, ZGLP1, LCE1E, ELAVL1, GGT1, EGLN1, BRD2, TMEM208, LIPE, CDH26, C12orf56, FANCF, FANCL, TADA2B, ARHGEF11, MYB, C3orf38,
DNM1, NDUFB9, TRMT61B, EMC6, ZC3H10, TRIR, RRAGC, KBTBD2, ATIC, FGFR1OP2, H2BC15, BLTP2, ACOT12, ACAD9, KMT2E, HS6ST1, COPS9, ASPM, FREY1, KRTAP4-7, CDHR3, IL36A, SPRR2G, PGP, IMPDH1,
SOS1, RPL26L1, INTS12, XYLT2, CITED2, KLF7, TMEM240, NDUFS1, MRPS2, HRK, UBE2G2, PTPN2, FBXO45, CLEC4G, SLC25A34, TAF6L, KLF1, LIN7C, VAPA, MRPL22, SLC6A7, MAP2K7, DHX35, GTPBP8, MAFF,
C6orf15, CARS2, SCNM1, ASF1B, SETD1B, CYP4F11, H3C11, AIF1, FNDC10, TMED10, SUGP2, OST4, CES4A, SKIC2, NISCH, KRTAP10-9, RGPD2, PLEKHN1, RELA, UBE2S, PDE4C, SIMC1, CSDE1, NDRG2, PTMA,
HNRNPUL2, BRMS1, KMT2B, RPP25L, ADGRE5, DDX39A, INSL3, OPA1, NPIPB5, TVP23C, MT2A, BRD1, MYL6B, CYP21A2, USP6, DUSP22, ATP5F1A, TMCO6, CALCB, DND1, HDAC1, GNPNAT1, NDUFAF7, TNFRSF12A, TMEM38A,
ACTL7A, H2AC7, PDE12, ATF6B, AOC3, PRAM1, ZNF227, MYD88, PARP10, RNF181, B3GNT3, SHFL, PRPF39, TNRC6A, OGDH, SLIRP, KRT32, CIT, FBXO7, CFB, MTRF1L, NDUFS8, C8orf33, NDUFB7, TYW1B,
SCYL1, MOGS, METTL27, ADSS2, GABPB1, ESPN, LARP1, CTU1, HLA-E, MPV17L2, NSD1, ALAD, IKZF1, ELMO2, NDUFAF1, NCDN, FKBP8, FAHD2A, PBX2, AGAP1, OR10H5, ETV3, PI4KB, ELOF1, GRAP2,
MAST3, RPS26, CALCOCO1, PYGO2, MATK, ARF6, FDX2, OLIG3, PRAMEF17, OVGP1, C4A, CLK2, CDCA3, OR8A1
